Organism: Mus musculus
Source: TransmiR v3, ChIP-seq

Level 1: binding at a predicted promoter (12):
- mmu-mir-101c
- mmu-mir-135b
- mmu-mir-1945
- mmu-mir-5129
- mmu-mir-6236
- mmu-mir-6349
- mmu-mir-6395
- mmu-mir-7019
- mmu-mir-7060
- mmu-mir-7675
- mmu-mir-9718
- mmu-mir-9b-2

Transcription factor: T (brachyury, T-box transcription factor T)
